# acanthosis nigricans

Organism: Saccharomyces cerevisiae S288C
Source: Alliance of Genome Resources disease annotations
Evidence codes: IEA electronic annotation

A pigmentation disease characterized by velvety, darkening of the skin usually in intertriginous areas.

Associated genes (3):
- GYL1 (Gyl1p): implicated via orthology, IEA based on TBC1D4 (Hsa)
- VPS73 (putative sugar transporter): marker via orthology, IEA based on SLC2A3 (Hsa)
- VVS1 (Vvs1p): marker via orthology, IEA based on SLC2A3 (Hsa)

Identifier: DOID:3138
Synonyms: Acanthosis Nigrican; keratosis nigricans
Parent terms: is a pigmentation disease; is a Melanosis
